GO term: CARD domain binding
Species: Gallus gallus
Database: Gene Ontology annotations
Description: Binding to a CARD (N-terminal caspase recruitment) domain, a protein-protein interaction domain that belongs to the death domain-fold superfamily. These protein molecule families are similar in structure with each consisting of six or seven anti-parallel alpha-helices that form highly specific homophilic interactions between signaling partners. CARD exists in the N-terminal prodomains of several caspases and in apoptosis-regulatory proteins and mediates the assembly of CARD-containing proteins that participate in activation or suppression of CARD carrying members of the caspase family.
Identifier: GO:0050700
Parent terms: is a protein domain specific binding
Aspect: molecular function
Evidence codes: IEA electronic annotation

Genes annotated directly (3):
- CARD11 (caspase recruitment domain family member 11): enables, IEA
- CARD9 (caspase recruitment domain family member 9): enables, IEA
- NOD1 (nucleotide binding oligomerization domain containing 1): enables, IEA
